DisGeNET Gene-Disease Associations
Organism: Homo sapiens
Source: Harmonizome
Gene-disease associations sourced from curated repositories, GWAS catalogues, animal models and the scientific literature

Progressive Subcortical Gliosis: MAPT, PRNP
Abnormal Yolk Sac: VEGFA
Heavy Chain Deposition Disease: IGK
Mild Steroid 21-Hydroxylase Deficiency: CYP21A2
Cardiac Embolism: ZFHX3
Acquired Immunodeficiency: CSF2, CYBB, IFNG, IL17A, MYC, TLR2
Compression Of Umbilical Cord: ARSB, CD38, CD6, CSF2, LAMC2
Familial Lambdoid Synostosis: ERF
Paroxysmal Supraventricular Tachycardia: BMP2, DES, PRKAG2, TGFB1, TNNI3K
  An episodic form of supraventricular tachycardia with abrupt onset and termination. (Human Phenotype Ontology, HP_0004763)
Irregular Metacarpals: FLNA, MAP3K7
  Irregular morphology of one or more metacarpal bones. (Human Phenotype Ontology, HP_0006160)
Mitochondrial Enzyme Deficiency: HSPE1
Immune Hemolytic Anemia: FCGR2A, FCGR2B, FCGR2C
Recurrent Childhood Rhabdomyosarcoma: CD86, ICOS, ICOSLG, NCAM1, TNF
Laryngeal Web: AMER1, FRAS1, HAAO, MYBPC1
  A membrane-like structure that extends across the laryngeal lumen close to the level of the vocal cords. (Human Phenotype Ontology, HP_0005950)
Vertebrobasilar Dolichoectasia: ADAMTSL1, MMP9, MVD, TIMP1
Large Cell Carcinoma: CD274, HMGA1
  A carcinoma that is composed of large, monotonous rounded or overtly polygonal-shaped cells with abundant cytoplasm. (Human Disease Ontology, DOID_4552)
Descending Thoracic Aortic Dissection: FBN1
Lupus Enteritis: ALB
Biliary Hamartoma: ALB, TP53
Severe Short-Limb Dwarfism: FLNB, GDF5, LBR, NSMCE2, XRCC4
Lymphoblastic T-Cell Lymphoma: FIP1L1, PDGFRA, SIK1
Congenital Osteodystrophy: SHOX
Neuromuscular Hamartoma: CTNNB1, ESR1, NF1
Connective Tissue Hyperplasia: HGF, JAG1, NOTCH1
Sporadic Porphyria Cutanea Tarda: CYP1A2, HFE, TFRC, UROD
Aortic Valve Disease 2: SMAD6, TBX5
Fibrocartilaginous Dysplasia Of Bone: FOS, TRIM37
Progressive Ophthalmoplegia: DNA2, KIF21A, ROBO3
Transient Psychosis: DRD2
Trisomy Xq28: MECP2
